Organism: Sus scrofa
Source: Gene Ontology annotations
Aspect: molecular function
Evidence codes: IEA electronic annotation

Genes annotated directly (1):
- CYP1A2 (cytochrome P450 family 1 subfamily A member 2): enables, IEA

GO term: estrogen 2-hydroxylase activity
Catalysis of the reaction: estrogen + reduced [NADPH--hemoprotein reductase] + O2 = 2-hydroxyestrogen + H+ + H2O + oxidized [NADPH--hemoprotein reductase].
Identifier: GO:0101021
Synonyms: oestrogen 2-hydroxylase activity
Parent terms: is a steroid hydroxylase activity; is a oxidoreductase activity, acting on paired donors, with incorporation or reduction of molecular oxygen, reduced flavin or flavoprotein as one donor, and incorporation of one atom of oxygen
